Fibrosarcoma
Homo sapiens, Enrichr library Rare Diseases AutoRIF Gene Lists

Set type: genes associated with a disease
Resource: https://amp.pharm.mssm.edu/geneshot/

Genes (105):
STS, CD86, PTEN, CREB3L1, ERBB2, CD28, HIF1A, APC, BAD, NF1, JAK2, ICAM1, PCNA, PDX1, FUS, BCL2, FOS, BCR, RHO, CD4, THBS1, EGR1, TNF, TG, HEBP1,
SRC, CDKN2A, EGF, PLAUR, CASP3, STAT1, NMB, EGFR, KIT, NTRK3, C6, MMP9, MSC, BLM, CDK4, CDKN1A, NFE2L2, MKI67, PTGS2, MUC4, NPS, BRAF, MAFB, GAL, REN,
FOXP3, ETV6, CASP8, CD34, GFAP, MAF, GAN, NOS2, CREB3L2, MYC, MMP14, TTPA, MTOR, BAX, TYR, RHOA, PDGFB, CD80, CD99, COIL, GPI, TNFSF10, IL10, PDGFRB, F10,
COL1A1, CD44, TF, STAT3, MMP2, CD14, FAS, TPM3, SP1, EWSR1, TYK2, RAC1, VEGFA, ADM, KDR, TGFB1, CD68, CA2, CDKN1B, FGF2, C3, NODAL, MDM2, JAK1, TP53,
NTRK1, HRAS, ALK, MAFA, C2
